Organism: Escherichia coli K-12
Source: Gene Ontology annotations
Aspect: biological process
Evidence codes: IBA biological aspect of ancestor; IDA direct assay; IEA electronic annotation

Genes annotated directly (6):
- prpE (propionyl-CoA synthetase): involved in, IEA
- prpD (2-methylcitrate dehydratase): involved in, IEA
- prpR (DNA-binding transcriptional dual regulator PrpR): involved in, IEA
- prpC (2-methylcitrate synthase): involved in, IDA PMID:9579066; IBA
- prpB (2-methylisocitrate lyase): involved in, IEA; IBA
- acnB (AcnB): involved in, IBA

GO term: propionate catabolic process
The chemical reactions and pathways resulting in the breakdown of propionate, the anion derived from propionic acid.
Identifier: GO:0019543
Synonyms: propionate breakdown; propionate catabolism; propionate degradation
Parent terms: is a propionate metabolic process; is a short-chain fatty acid catabolic process
